Organism: Homo sapiens
Source: Enrichr library Rummagene signatures
Set type: gene sets mined from supplementary tables of open-access papers
Resource: https://rummagene.com/

Labelled down (1441):
WWTR1, PLEKHO1, EXTL2, COLEC12, CFH, GALNT15, DEPDC1, MPP4, GLIS3, JPH3, DLGAP5, MMP10, TRNP1, CDCA7, INHBA, SPOCK2, GBP3, CCNB1, CREB5, BZW2, HECW2, CASP8, CDCA7L, KCNN2, ZNF366,
KIF13A, ACAT2, DIAPH2, KCNE3, RPGR, SMAD6, ARRDC3, SLC9A7, BDNF, SDC4, IGFBP7, MAP2, LEPR, SAXO6, NHSL2, MMP28, CD274, SCN9A, SQSTM1, FLT4, FLVCR2, HMGN3, LIMCH1, RGS7, HJURP,
MMRN1, C2CD5, DDX12P, MAML2, VWA1, CCM2L, KCNJ2, HSD17B14, ARHGDIG, ENTPD1, AHR, DGKD, AQP1, RNF115, ACSM3, KRT8, MCM6, ADAMTSL4, MSX1, MYH7B, ANP32E, DHRS4L2, TIMP2, ACE, PLAUR,
SMC4, PPP2R5A, SLC29A2, NUP210, NOS1AP, DTL, LRIG1, TMEM185B, TRIL, MEF2A, FBXO32, RAD51, CCND2, ARHGEF6, PLA2G3, HMGCS1, FAT4, NCAPG, GINS1, ETV4, GMFB, GAS6, ABCA9, ZBTB37, TK1,
PPP2R5B, EEF2K, CDKN2C, ABCC4, TMEM106C, KRT19, PBX1, RNASE1, WASF3, HSD17B8, ERMP1, CD55, ARHGAP27, THSD4, SELENBP1, SMIM10L1, ADAMTS1, PHETA1, PRKAR2B, ASB13, MATN2, RAD51D, CCDC171, COL4A1, MMP16,
SMAD7, PLK1, PLXNA3, PPP1R9A, RUNX1, DHFR, BAHCC1, NRXN3, EDN1, EEPD1, IFIT1, DPP4, POLD3, CSGALNACT1, PAPPA, MMP14, CGNL1, LRP1, SERPINB6, SALL2, IRF5, TONSL, POLA1, ADGRG6, TMPO,
TLR2, PPP1R14A, AQP3, BHLHE40, DOCK10, MYRF, CRYBG1, TPD52, PRUNE2, DDX11, STK38L, NCAPD2, CRISPLD1, IRF7, FGF1, H2AZ2, GINS3, SPINK5, RASAL2, ABCA4, CXXC5, CEP126, UACA, SPAAR, IL1R1,
IFIT1B, PTTG1, MT1X, CDK5R1, SYNGR3, KRT18, LYN, CCDC8, ERCC6L, DEPDC1B, SH2D2A, ERMARD, CCL5, ASXL3, ACSS2, CEBPD, RASGRF2, LMO2, KIAA1217, PGAP1, HLTF, SLFN13, LRATD2, MACROD1, USP6NL,
OSBP2, PDE1C, SPIN4, CASK, ZNF608, MANSC1, VGLL3, NSD1, PMCHL1, FAM241A, ETV1, RHNO1, SCARA3, NCAPH, FGF5, MYH9, CHST7, RPS6KA5, ST6GAL1, KHK, ADGRG4, RAET1E, NFIB, CERT1, DNAJB4,
EMILIN1, DHRS4, NDC80, HDAC4, GINS4, RND1, TMEM235, PLS3, SMAD9, PTPRS, DUSP10, KIF14, AWAT2, ST6GALNAC3, ARHGEF40, TXNDC5, NLRP12, OAS1, ABCG2, TUSC3, AGO1, SLC31A2, SEMA6C, MID2, KPNA2,
PTCH1, MYL9, ARHGEF3, DNAH5, NRGN, DPY19L3, NEDD4L, IRAK3, MB21D2, UNG, TAF1C, SLFN11, MATCAP2, LGALS3BP, ZBTB12, NT5C, CREG2, GLRX, TMEM217B, LTO1, RHOU, HIBCH, TNFSF10, ATP13A3, TRO,
NEDD9, IFFO2, CCDC88C, EBPL, GBP2, MAF, CAPN12, ANAPC1, RRM2, PKD1, MX2, PITX2, MKS1, RAET1L, GDPD5, SYNE2, PHACTR4, CCL15, MID1, SPRY1, HOXA5, DCP2, VWF, GNG7, HNRNPA1L2,
PRRG2, TRIB2, CNTNAP1, SPRY4, GULP1, DDR2, ADAMTS9, KIFC1, CPT1C, CD38, GPR143, USP41P, ANGEL1, PNP, RHPN1, ADAM12, CCDC80, CPT1A, CCNB2, SIK2, DNMT3B, MPDZ, AP1B1, PDLIM5, CDC25C,
MEGF6, ZNF521, SGSM1, BCL2L11, GUCY1B1, MCM2, CLEC10A, CCNA2, KIF15, MRRF, HOXA2, ACTA2, SEMA7A, PDLIM7, ANKRD28, RNF7, SACK1D, NCKAP5, TYMP, COL3A1, ITGB3BP, GTSE1, PTGS2, PDGFB, DHCR24,
VSIG10, CD44, RHBDF2, MYO16, ALCAM, RBP1, BDKRB2, KAT2A, ATOSB, MMP1, PEG10, FOXM1, SLC44A1, TBXA2R, CPE, NEURL3, SPAG5, TSPAN18, VAMP5, LBR, PCLAF, ABLIM3, AMIGO2, KRTAP5-10, NPR1,
PRR11, DDIT4L, DTNA, ABHD17C, SLC40A1, RPH3AL, FAM81A, PRIM1, NR1H3, SLC12A2, RIPK2, UBE2C, SUV39H1, P2RX4, KCNMB1, MRNIP, NUDT7, SMPDL3B, IL6R, AFAP1L2, APCDD1, KCTD15, G6PD, CCN1, SAMD9L,
XIRP2, GIMAP1, CYB5B, TGFB2, HOXB9, CMPK2, BUB1B, FUT8, ARHGAP28, PDE2A, SDSL, ZNF185, ZNF365, MAFB, ALDH1A3, CERKL, COPS4, PHLDA1, GLIPR1, SHMT1, PBK, TFEC, ACO1, ACP2, ATG9B,
MTUS1, FAM78A, GGH, COPG2, CDKN1A, GADL1, CDC25B, SOCS2, FAM110D, DPYD, CEP68, TNFAIP2, SLC5A3, GGT5, TM7SF2, KNL1, CBS, AFF3, LRRC1, ALDH1A1, KIF20A, SMAGP, RGS5, HID1, ELOVL6,
ELFN1, ADRA1B, KYNU, GIMAP8, MBNL3, TMEM63B, SLC15A3, EXOC6, NQO1, CXCL12, LRRC32, PDGFA, PPP3CA, ZCCHC12, PIMREG, TGFBI, STEAP1, SCUBE2, MSN, RELN, RAB23, SV2A, TPCN1, IFI44, SLCO2A1,
ELK4, WNT9A, NR2F1, H2BC5, EIF3CL, NLK, CGREF1, NFIA, DUSP16, ZMYND12, CBLB, PROB1, KRT7, SPINT1, CLDN11, MAGI1, GIMAP7, XAF1, INPP5A, ABCA6, DAW1, MRTFB, MYH10, SHF, NFKB2,
SH3BP5, TSHZ1, ITGA4, MARCHF4, RUSC2, GPIHBP1, EDA, PHF19, KIF26A, SEPTIN4, HCFC1R1, ITGA9, TNFRSF11A, SERP2, INHBB, KLF15, FABP4, TNS2, GPR39, IFIH1, SYNE1, ANP32CP, WSB1, MYOM3, COQ8B,
PIF1, PTGS1, PDS5B, TMCC3, CELSR1, TGM2, DIXDC1, WDFY4, CKAP2, KAT7, DIPK1B, ITGB4, EFCC1, PMEPA1, AJAP1, CROT, SACS, ASS1, LPCAT2, GBE1, AASS, KRTAP5-7, NUCKS1, HSPA2, JUNB,
RSPO3, E2F8, CCDC34, RGS7BP, CLIP4, MCM3, GADD45B, AACS, IGSF23, KCNC4, SH2D5, ITGAV, VASH1, SLC37A4, TCIM, KIF23, ANK1, NMNAT1, GPT, PIR, SELL, FSTL3, CEP55, OAS3, ST8SIA6,
THEM5, SHCBP1, MIS18BP1, NOS3, ABCA8, UCP2, ELK3, MYO1E, PCDH7, LHX6, NRCAM, TMEM132A, STON1, ZCCHC24, NAPRT, CMIP, SLC22A17, PPP1R3C, ACHE, C2CD4B, MVK, ADSS2, ICAM1, DRC11, STIL,
PLAU, LRIG3, MAMDC2, SMC1A, ABCG1, CD302, CDC7, ELN, DNA2, DNASE1L3, SPC25, HES2, POLE, RGS9, KIF2C, TNFRSF4, ASRGL1, SFXN5, ARHGAP20, FRY, PGM1, CAVIN2, TNFRSF10B, TOP2A, ZNF423,
FOSL2, HDDC2, LIFR, PCDH10, LZTS3, CEP70, ADM2, FGD5, NOG, PLXNA4, KIF4B, PLEKHA1, ARHGEF17, ELMOD1, PDK3, RALB, ZCCHC3, BFSP1, ARHGAP11A, OAZ2, IGF2, APOBEC3D, TRIO, TNR, CCDC190,
WDHD1, RTTN, SESN3, KIF11, LYVE1, CENPL, TICAM1, FERMT3, OSGIN1, SVIL, CACNG6, DYNLT5, KCNN3, LHFPL2, TUBA4A, CXCL3, MS4A6E, KCNK1, MARCKSL1, HS3ST1, PROX2, PRR5L, AOX1, RAB17, ATP1B3,
SEMA3D, STAT5A, TEAD4, KIF4A, DLL1, APOBEC3G, IRF6, CPXM1, C1RL, MAP1LC3B, TMEM163, LBH, NUDT3, GALM, FABP5, DPEP2, PDE6B, TCN2, INTS10, FOXO1, FILIP1L, ANP32A, MYO15B, EPB41L2, DHRS4L1,
IGFBP1, UGCG, PCSK1, SPTLC2, GPR37, CXCL16, OGFRL1, COL4A2, RAP1GAP2, TCF19, PPP2R1B, FLRT2, RGS20, FAM124B, TRPC4, KIF20B, ISG20, PTTG2, FRMD6, NTSR1, MYO5B, HAPLN3, KBTBD7, SLC39A11, BUB1,
IFT122, CDKN3, MVD, IL33, VCAM1, TMEM217, APOBEC3F, AURKB, PTTG3P, DIPK2B, THSD7A, MAD2L1, AVPR2, RNF144B, ANKS1A, CAMK2D, GATD3, NDRG1, RAB37, WFS1, GAB3, FANCG, RUNX1T1, GATA3, CASZ1,
PDGFD, H6PD, HIF3A, ADGRA2, CCDC81, PRXL2A, CFP, BAG2, BMP4, MYO5C, NUF2, PTPN21, HIVEP2, MINDY1, NFKBIZ, CLDN14, CNTNAP3B, FAM167B, HTRA1, MLIP, SETBP1, NMT2, GIMAP6, OLAH, CDH2,
KLHL21, WBP1, SRSF8, PARP8, PMAIP1, BCL2L10, RRM1, CLU, SCD, HSD17B2, HBEGF, MGP, INCENP, POLR2M, PDK4, RAET1G, FAM13A, EEF1AKMT1, HDAC5, DLL4, ATF3, DSN1, ARL4A, PIPOX, HNRNPA1L3,
EGLN2, UNC5B, STEAP1B, NRP1, NRM, HASPIN, BRD8, SPHK1, SLCO4A1, RAB30, TGFBR3, PKHD1L1, COL25A1, MAN1C1, PATZ1, TMEM171, WDR54, PCSK7, MCM7, TRAF1, TMEM88, BRCA2, VPS37D, ZFP36L2, DUSP6,
MS4A6A, FLOT2, NEK2, CIT, TRERF1, VWA5A, AURKA, GCOM1, TNFRSF1B, STX12, ISG15, VCAN, SULF2, FANCD2, CD81, MILR1, HOXA6, HMGB1, ZCCHC18, CKS1B, PSRC1, ANXA3, ANGPTL4, FLI1, EPHB4,
CPEB4, NACAD, ASF1B, OAS2, EIF3L, SLC20A2, GPX7, THAP11, HMGB3, FAM91A1, KIF22, ARL4C, CALD1, CARHSP1, FAXDC2, PROX1, SAMD10, RSAD2, IGF1, ACP5, LDHB, CHST15, GDF15, FOXRED2, OASL,
RGN, TNFRSF10D, REC8, EML4, VNN1, SELP, KCTD16, MYADM, BRCA1, EPB41L5, LXN, LMNB1, SPOCD1, FABP5P3, NASP, THSD1, SLC25A5, CLDN10, WDR76, PPA2, EIF3C, PKP4, PTCRA, TYMS, OMG,
YES1, KLF5, TNFRSF10C, NID1, DNAJC12, MYRIP, USHBP1, SDR42E1, ULBP1, VPS37C, KAZALD1, ETV5, KLHL4, GIMAP4, RFK, SAMSN1, OBSL1, CLDN5, PSTPIP2, GFOD1, GPR162, NF2, MAP1LC3B2, CAPZA2, IL7R,
RIGI, COQ3, NALCN, MYLK, DAPK1, XXYLT1, COL1A2, MDFI, ALDH1A2, GRB10, IRAG1, TLE2, PRICKLE1, ARL6IP1, SIGLEC15, TFPI, CFI, SHROOM2, BDH1, IER3, SULT1E1, ACTN1, AP1S2, CDC20, SCUBE3,
P3H2, RNF157, PHGDH, CTSS, SYNM, VAT1L, BCL2A1, MFSD12, PPP1R3E, RRAD, ACER3, CRACR2B, ADGRE5, OPRD1, TM7SF3, EIF4E3, RNASEH2A, SKA3, EBI3, HAUS4, MEIS2, SYBU, DAPK3, RELB, TNIP1,
TBXAS1, N4BP2L1, ENTPD8, MRAP2, CKAP2L, BIK, RNF144A, AK5, GPAT3, SLC7A8, ALDH6A1, BCL6, ERI1, HSD17B11, APLNR, PROS1, TMEM184A, NOTCH1, SHROOM1, ADAMTS18, TFPI2, FSTL5, BMX, S100A10, AGFG2,
NEXN, SGK1, SFXN2, CDCA8, SNX18, GNA14, GUCY1A1, ANKRD1, COL4A6, SEMA6A, ZNFX1, GNS, RTL5, SPNS2, STON1-GTF2A1L, DHH, ZWINT, PLK4, TNFAIP3, ARHGAP10, SNAI1, MKNK2, GPR176, SIK1, POLR3G,
CXCL1, GPR146, FBLN2, TMTC1, TANC2, RNASE10, LCP1, MLLT3, DUSP1, IL4R, FOXP1, NUSAP1, LTB4R, TNS3, TMEM273, PARP1, MT2A, GALNT3, HIP1, SH3TC2, MEOX2, HERC6, SAMD5, OCIAD2, DCBLD2,
THEM6, EPSTI1, KISS1, ADRA1D, CDCA5, APOBEC3H, SLC25A30, ARHGAP4, ADAMTS6, TRIM6, SUOX, EXT1, KLRG1, HMGN2, SQLE, ANXA2R, MPZL2, LDB2, CENPF, MED12, TNFRSF12A, ASPM, CNTNAP3C, PCED1B, ULBP3,
POC1A, AKAP12, SYT1, LTA4H, RACGAP1, ZFP36, CCL20, IL4I1, ADAMTSL1, TROAP, ESM1, ADGRE2, TNFSF4, CX3CL1, RGP1, DUSP8, PIGM, SHE, ALKBH8, MTARC2, STK17B, DCN, POSTN, CDCA3, PYROXD2,
IFI35, SIRPA, MEST, CA11, RTKN, RNF122, GDF3, HLX, MYO1D, ZC3H12C, IGFBP4, ATP1B1, KRR1, APBA1, PIK3C2B, BIRC5, CPNE5, GRPEL2, TAP1, RGS3, FGF2, EFNA5, FAM107A, LRP5, CHSY3,
WDR27, SMC2, PLVAP, SEMA6D, SGO1, REN, THRA, TPX2, PCDHAC2, FNBP1, SLC1A1, MYZAP, LIMS2, CCDC150, CDC45, CYYR1, SULF1, MAFF, SYNE3, PIP5K1C, EIF4B, ANLN, MAPK8IP1, ESPL1, CHRNB1,
IFITM1, HVCN1, ANKRD23, TXNIP, ABI3, D2HGDH, SGO2, NGEF, PDIA2, CPLANE2, TSPAN7, TIPE1, SMOC1, GATA2, CDCA2, BTD, GSE1, MYOZ2, IGFBP3, MCM5, STAP2, EPAS1, HMGB2, BIRC3, SPC24,
ELL2, ANTXR1, PLSCR4, PEX2, CRY1, HDAC9, ANGPT2, PIK3CD, CADPS2, CDK6, SNED1, PLA2G4C, NEURL1B, GJA4, NABP1, PDGFRL, HMGCR, RASGRP3, PODN, DNAH11, MKI67, SEMA4C, TENT5A, KIF24, CNN1,
CARD10, NFXL1, PRKAA2, PVR, NRG3, DNMT3A, SLC12A9, LTB4R2, YAP1, CNTNAP3, GBA2, NID2, CTSC, KCTD12, GGT7, DHFR2, IRAK2, KCNMB4, PALLD, FAABTP, PICALM, TRAPPC6A, SOX18, NUDT16, ZGRF1,
BIN1, TENM3, ST3GAL6, CDC6, CEP78, GEM, CDK1, STC2, RAMP2, PLAC8, TARBP1, KLHL3, KHDRBS3, ABLIM1, CDKN1B, CCL23, OSBPL6, MGAT5, GIMAP5, MFNG, HELZ2, PRR15, CLDN1, SNRK, OIP5,
RHOJ, VEGFC, MAP3K5, NR2F2, RPA3, ALOX5AP, EPPK1, TEP1, STARD8, RGCC, CCL2, MSC, PODXL, MDFIC, FAM174B, SEMA4D, APOBEC3B, AQP5, NUDT4, LYPD1, GIPC2, HMMR, NTM, EPS8, NR4A1,
STYK1, CLEC14A, BCAN, TTK, F2RL1, DHRS13, SAPCD2, SELENOP, TMEM97, ZNF362, KAT2B, CBX5, NECTIN1, CSF1, VARS2, TAGLN, LRP12, SAMD4A, KIF18B, FIGNL1, KCTD8, MYCT1, MX1, FGFBP3, TACC3,
PABPC4L, SIX2, PLCL1, S1PR4, SLC7A2, ZNF395, MSR1, CTDSPL, TNFRSF10A, SAMD13, PMCHL2, LRP11, PRC1, DDX11L8, PRCP, SPRY2, RASD1, CGN, PDCD1LG2, UBE2QL1, SWT1, MGARP, TLN2, ATP6V0E2, ZNF397,
IFIT3, TBC1D15, TSC22D3, KIAA0040, LAPTM5, CXCL2, NCKIPSD, KITLG, EPHA5, EMP2, MYCN, USP1, ARPIN, GINS2, SERPINE2, NCAPG2, P4HA3, PIK3R3, MTHFR, PZP, KRTAP5-2, ARID5A, ZNF467, RASSF5, MAFK,
COA5, CEACAM19, USP18, KCNAB3, TMEM37, FADS3, CCDC88A, CCND1, KLF12, LIPG, TTC21B, PCDH17, MSMP, MRI1, VMP1, MEIS1, GNGT1, NAV2, SLC39A6, MRPL22, NUAK2, CSRP1, SOX13, PHKB, ROBO3,
RAD51AP1, GCNT1, TPM1, NAXE, ACOT11, TAPBP, TSPAN12, ZNF189, INPP5D, AR, DUSP4, C2CD2, DKK3, CD36, PLK3, TRAK1, CSF3, GCHFR, ACAD8, ME3, MPP1, CAV1, SLC16A5, GMDS, RASSF9,
AXIN2, MYO7A, TCEA2, SYT7, FER1L6, CARMIL1, LRRC3, TIMELESS, CLDN3, FDFT1, PUS7, TRIM24, CMTR2, CTDSP2, MAOA, LYRM1, NDE1, WNK4, FAM117A, BGN, HNRNPA1, TMEM39B, SERPINE1, RIBC2, CRB2,
SLC27A3, TECPR1, INPP4B, CCNJ, LAMC2, GBP1, PMCH, BMERB1, GASK1B, SLC30A3, PSIP1, ULBP2, MAP2K6, THEM4, IFITM3, STMN1

Gene list: PMC9238636-JAH3-11-e025119-s002.xlsx-Supplemental Data Set 1-Table S1 Differentially Expressed Genes In RhoA DN T19N -Overexpressing Vs RhoA CA Q63L -Overexpressing HUVEC
Study: PMC9238636
